Organism: Caenorhabditis elegans
Source: Alliance of Genome Resources disease annotations
Evidence codes: IEA electronic annotation

Associated genes (1):
- xpg-1 (XPG (Xeroderma Pigmentosum group G) DNA repair gene homolog): implicated via orthology, IEA based on ERCC5 (Hsa)

Disease: cerebrooculofacioskeletal syndrome 3
A cerebrooculofacioskeletal syndrome that has material basis in homozygous mutation in the ERCC5 gene on chromosome 13q33.
Identifier: DOID:0080913
Synonyms: COFS3
Parent terms: is a cerebrooculofacioskeletal syndrome
